Organism: Homo sapiens
Source: miEAA, NPInter mature

microRNAs (104):
hsa-miR-106a-3p hsa-miR-106b-3p hsa-miR-10b-3p hsa-miR-1184 hsa-miR-1185-5p hsa-miR-124-3p hsa-miR-1250-5p hsa-miR-1267 hsa-miR-1271-5p hsa-miR-1279 hsa-miR-1301-3p hsa-miR-130a-3p hsa-miR-130b-3p hsa-miR-1323 hsa-miR-135a-5p hsa-miR-135b-3p hsa-miR-139-3p hsa-miR-142-3p hsa-miR-144-3p hsa-miR-145-3p hsa-miR-154-3p hsa-miR-15b-3p hsa-miR-17-3p hsa-miR-181b-3p hsa-miR-1827
hsa-miR-186-3p hsa-miR-190a-5p hsa-miR-193b-3p hsa-miR-19b-1-5p hsa-miR-200b-5p hsa-miR-200c-3p hsa-miR-205-3p hsa-miR-20a-3p hsa-miR-20b-3p hsa-miR-217-5p hsa-miR-2355-5p hsa-miR-26a-1-3p hsa-miR-26a-2-3p hsa-miR-29b-1-5p hsa-miR-302c-3p hsa-miR-3074-3p hsa-miR-3121-3p hsa-miR-3123 hsa-miR-3133 hsa-miR-3142 hsa-miR-3143 hsa-miR-3145-3p hsa-miR-3148 hsa-miR-3171 hsa-miR-3179
hsa-miR-3180-3p hsa-miR-3202 hsa-miR-342-3p hsa-miR-34b-3p hsa-miR-34c-3p hsa-miR-361-3p hsa-miR-3666 hsa-miR-379-3p hsa-miR-380-3p hsa-miR-382-3p hsa-miR-384 hsa-miR-409-3p hsa-miR-412-3p hsa-miR-4252 hsa-miR-4255 hsa-miR-4262 hsa-miR-4271 hsa-miR-4282 hsa-miR-429 hsa-miR-449c-3p hsa-miR-450b-3p hsa-miR-452-3p hsa-miR-454-3p hsa-miR-485-3p hsa-miR-487a-3p
hsa-miR-494-3p hsa-miR-495-3p hsa-miR-506-3p hsa-miR-511-5p hsa-miR-513a-3p hsa-miR-519d-3p hsa-miR-526b-3p hsa-miR-543 hsa-miR-548c-3p hsa-miR-548d-3p hsa-miR-548o-3p hsa-miR-558 hsa-miR-5590-3p hsa-miR-578 hsa-miR-582-3p hsa-miR-621 hsa-miR-653-5p hsa-miR-656-3p hsa-miR-6835-3p hsa-miR-7-1-3p hsa-miR-7-2-3p hsa-miR-873-5p hsa-miR-890 hsa-miR-9-3p hsa-miR-922
hsa-miR-93-3p hsa-miR-940 hsa-miR-944 hsa-miR-96-3p

microRNA set: MRPL42
